dimethylallyl diphosphate metabolic process
Saccharomyces cerevisiae S288C, Gene Ontology annotations

The chemical reactions and pathways involving dimethylallyl diphosphate.

Identifier: GO:0050993
Synonyms: dimethylallyl diphosphate metabolism; dimethylallyl pyrophosphate metabolic process; dimethylallyl pyrophosphate metabolism; DPP metabolic process; DPP metabolism
Parent terms: is a phospholipid metabolic process
Child terms with annotated genes: trans, trans-farnesyl diphosphate biosynthetic process (3); dimethylallyl diphosphate biosynthetic process (1)
Aspect: biological process
Evidence codes: IEA electronic annotation

Genes annotated directly (1):
- IDI1 (isopentenyl-diphosphate delta-isomerase IDI1): involved in, IEA

Further genes annotated to more specific terms (2):
- ERG20 (bifunctional (2E,6E)-farnesyl diphosphate synthase/dimethylallyltranstransferase)
- BTS1 (farnesyltranstransferase)
